microRNA set: AGUGCUG
Species: Sus scrofa
Database: miEAA, miRBase Seed family mature

microRNAs (1):
- ssc-miR-10389
